Organism: Drosophila melanogaster
Source: Gene Ontology annotations
Aspect: biological process
Evidence codes: IBA biological aspect of ancestor; IEA electronic annotation; IGI genetic interaction; IMP mutant phenotype

Genes annotated directly (5):
- Fit1 (Fermitin 1): involved in, IEA
- Fit2 (Fermitin 2): involved in, IEA
- ics (icarus): involved in, IGI with stck PMID:22467865
- Ilk (Integrin linked kinase): involved in, IBA; IEA
- mys (myospheroid): involved in, IMP PMID:28219985; IBA

Genes annotated directly: involved in, IBA (6):
scb, if, ItgaPS5, mew, ItgaPS4, Itgbn

GO term: integrin-mediated signaling pathway
The series of molecular signals initiated by an extracellular ligand binding to an integrin on the surface of a target cell, and ending with the regulation of a downstream cellular process, e.g. transcription.
Identifier: GO:0007229
Synonyms: integrin-mediated signalling pathway
Parent terms: is a cell surface receptor signaling pathway
